# solute:inorganic anion antiporter activity

Organism: Escherichia coli K-12
Source: Gene Ontology annotations
Aspect: molecular function
Evidence codes: IDA direct assay

Enables the transfer of a solute or solutes from one side of a membrane to the other according to the reaction: inorganic anion(out) + solute(in) = inorganic anion (in) + solute(out).

Genes annotated directly (1):
- narK (nitrate:nitrite antiporter NarK): enables, IDA PMID:25959928

Further genes annotated to more specific terms (4):
clcA, uhpT, uhpC, glpT

Identifier: GO:0005452
Synonyms: inorganic anion exchanger activity
Parent terms: is a antiporter activity
Child terms with annotated genes: organophosphate:phosphate antiporter activity (3); chloride:proton antiporter activity (1)
